# N,N-dimethylaniline monooxygenase activity

Organism: Danio rerio
Source: Gene Ontology annotations
Aspect: molecular function
Evidence codes: IBA biological aspect of ancestor; IEA electronic annotation

Catalysis of the reaction: N,N-dimethylaniline + NADPH + H+ + O2 = N,N-dimethylaniline N-oxide + NADP+ + H2O.

Genes annotated directly (1):
- si:dkey-239i20.2 (si:dkey-239i20.2): enables, IEA; IBA

Identifier: GO:0004499
Synonyms: dimethylaniline monooxygenase (N-oxide-forming) activity; methylphenyltetrahydropyridine N-monooxygenase activity
Parent terms: is a oxidoreductase activity, acting on paired donors, with incorporation or reduction of molecular oxygen, NAD(P)H as one donor, and incorporation of one atom of oxygen
